microRNA set: GTP-dependent protein kinase activity (GO:0034211)
Species: Mus musculus
Database: miEAA, GO Annotations indirect mature

microRNAs (4):
mmu-miR-129-5p, mmu-miR-15a-5p, mmu-miR-205-5p, mmu-miR-5101
